Phenotype: absent sperm axonemal central pair
Species: Mus musculus
Database: Mouse Genome Informatics, Mammalian Phenotype annotations of single-gene genotypes
Description: missing the central pair of microtubules in the sperm axoneme, thereby forming a 9 + 0 pattern instead of the normal 9 + 2 pattern
Identifier: MP:0031352
Synonyms: absent sperm axonemal microtubule central pair; absent sperm axoneme central pair
Parent terms: is a abnormal sperm axoneme morphology

Genes whose perturbation gives this phenotype (15):
- Katnb1 (katanin p80 (WD40-containing) subunit B 1): Katnb1<taily>/Katnb1<taily> PMID:22654669
- Tpgs1 (tubulin polyglutamylase complex subunit 1): Tpgs1<Gt(ROSA22)Sor>/Tpgs1<Gt(ROSA22)Sor> PMID:12242242
- Cfap44 (cilia and flagella associated protein 44): Cfap44<em1Fzh>/Cfap44<em1Fzh> PMID:28552195
- Cfap65 (cilia and flagella associated protein 65): Cfap65<em1Fzh>/Cfap65<em1Fzh> PMID:31501240; Cfap65<em1Yqt>/Cfap65<em1Yqt> PMID:34231842
- Poc1b (POC1 centriolar protein B): Poc1b<em1Xjzha>/Poc1b<em1Xjzha> PMID:37070736
- Cfap43 (cilia and flagella associated protein 43): Cfap43<em1Pfr>/Cfap43<em1Pfr> PMID:29449551; Cfap43<em1Fzh>/Cfap43<em1Fzh> PMID:28552195; Cfap43<em2Fzh>/Cfap43<em2Fzh> PMID:28552195
- Cfap206 (cilia and flagella associated protein 206): Cfap206<em1Yxc>/Cfap206<em1Yxc> PMID:34255152
- Cfap70 (cilia and flagella associated protein 70): Cfap70<em2Chnsr>/Cfap70<em2Chnsr> PMID:37352829
- Styxl1 (serine/threonine/tyrosine interacting-like 1): Styxl1<em1Xjg>/Styxl1<em1Xjg> PMID:38168070
- Pla2g3 (phospholipase A2, group III): Pla2g3<tm1Murm>/Pla2g3<tm1Murm> PMID:20424323
- Ttc21a (tetratricopeptide repeat domain 21A): Ttc21a<em1Fzh>/Ttc21a<em1Fzh> PMID:30929735
- Spag6l (sperm associated antigen 6-like): Spag6l<tm1Jfs>/Spag6l<tm1Jfs> PMID:12167721
- Armc2 (armadillo repeat containing 2): Armc2<em1Pfr>/Armc2<em1Pfr> PMID:30686508
- Lrrc46 (leucine rich repeat containing 46): Lrrc46<em1Cya>/Lrrc46<em1Cya> PMID:35955660
- Spag16 (sperm associated antigen 16): Spag16<tm1Jfs>/Spag16<+> PMID:15328412
